# bronchus development (GO:0060433)

Organism: Homo sapiens
Source: miEAA, GO Annotations indirect mature

microRNAs (1):
hsa-let-7i-5p
